Organism: Rattus norvegicus
Source: Gene Ontology annotations
Aspect: cellular component
Evidence codes: IBA biological aspect of ancestor; IDA direct assay

Genes annotated directly (1):
- Nutf2 (nuclear transport factor 2): part of, IDA PMID:10543952; IBA

Genes annotated directly: part of, IBA (6):
- Nup62 (nucleoporin 62)
- Nup62cl (nucleoporin 62 C-terminal like)
- Nxt1 (nuclear transport factor 2-like export factor 1)
- Nup35 (nucleoporin 35)
- Nup54 (nucleoporin 54)
- Nxt2 (nuclear transport factor 2-like export factor 2)

GO term: nuclear pore central transport channel
The central substructure of the nuclear pore complex (NPC), through which nucleocytoplasmic transport of RNAs, proteins and small molecules occurs. The central transport channel is filled with FG-nucleoporins, which form a selective barrier and provide a series of binding sites for transporter proteins. Characterized S. cerevisiae FG-nucleoporins include Nup159p, Nup145Np, Nup116p, Nup100p, Nsp1p, Nup57p, Nup49p, Nup42p, Nup53p, Nup59p/Asm4p, Nup60p and Nup1. Characterized vertebrate FG-nucleoporins include Nup214, Nup98, Nup62, Nup54, Nup58/45, NLP1, and Nup153.
Identifier: GO:0044613
Synonyms: nuclear pore central channel; nuclear pore central plug; nuclear pore transport channel
Parent terms: is a nuclear protein-containing complex; part of nuclear pore
